# Ovarian Cancer

Organism: Homo sapiens
Source: Enrichr library Enrichr Users Contributed Lists 2020
Set type: gene lists contributed by users
Resource: https://maayanlab.cloud/Enrichr

Genes (105):
- GAPT (GRB2 binding adaptor protein, transmembrane)
- HTR7 (5-hydroxytryptamine receptor 7)
- PIK3R5 (phosphoinositide-3-kinase regulatory subunit 5)
- SIGLEC14 (sialic acid binding Ig like lectin 14)
- GPR34 (G protein-coupled receptor 34)
- CD300A (CD300a molecule)
- TLR2 (toll like receptor 2)
- SELPLG (selectin P ligand)
- PLD4 (phospholipase D family member 4)
- SLCO2B1 (solute carrier organic anion transporter family member 2B1)
- BIN2 (bridging integrator 2)
- CLEC5A (C-type lectin domain containing 5A)
- NLRC4 (NLR family CARD domain containing 4)
- LILRB5 (leukocyte immunoglobulin like receptor B5)
- VSIG4 (V-set and immunoglobulin domain containing 4)
- STAB1 (stabilin 1)
- FCGR2A (Fc gamma receptor IIa)
- LILRA4 (leukocyte immunoglobulin like receptor A4)
- FCGBP (Fc gamma binding protein)
- TIPE2 (TNF alpha induced protein 8 like 2)
- PIK3CG (phosphatidylinositol-4,5-bisphosphate 3-kinase catalytic subunit gamma)
- AIF1 (allograft inflammatory factor 1)
- MS4A7 (membrane spanning 4-domains A7)
- TREM2 (triggering receptor expressed on myeloid cells 2)
- P2RY13 (purinergic receptor P2Y13)
- LILRB2 (leukocyte immunoglobulin like receptor B2)
- OSCAR (osteoclast associated Ig-like receptor)
- CSF1 (colony stimulating factor 1)
- CD86 (CD86 molecule)
- SASH3 (SAM and SH3 domain containing 3)
- CACNA2D4 (calcium voltage-gated channel auxiliary subunit alpha2delta 4)
- LILRB1 (leukocyte immunoglobulin like receptor B1)
- SIGLEC6 (sialic acid binding Ig like lectin 6)
- C3AR1 (complement C3a receptor 1)
- WDFY4 (WDFY family member 4)
- ADAP2 (ArfGAP with dual PH domains 2)
- SCIMP (SLP adaptor and CSK interacting membrane protein)
- FCGR1A (Fc gamma receptor Ia)
- TLR7 (toll like receptor 7)
- TREML1 (triggering receptor expressed on myeloid cells like 1)
- LILRA2 (leukocyte immunoglobulin like receptor A2)
- SIGLECL1 (SIGLEC family like 1)
- LY86 (lymphocyte antigen 86)
- TBXAS1 (thromboxane A synthase 1)
- ADORA3 (adenosine A3 receptor)
- CSF1R (colony stimulating factor 1 receptor)
- LAPTM5 (lysosomal protein transmembrane 5)
- LAT2 (linker for activation of T cells family member 2)
- DOCK2 (dedicator of cytokinesis 2)
- RNASE2 (ribonuclease A family member 2)
- SPI1 (Spi-1 proto-oncogene)
- SIGLEC5 (sialic acid binding Ig like lectin 5)
- LPXN (leupaxin)
- C1QC (complement C1q C chain)
- FCGR2B (Fc gamma receptor IIb)
- CYBB (cytochrome b-245 beta chain)
- LAIR2 (leukocyte associated immunoglobulin like receptor 2)
- RNASE3 (ribonuclease A family member 3)
- IGSF21 (immunoglobin superfamily member 21)
- WAS (WASP actin nucleation promoting factor)
- PRAM1 (PML-RARA regulated adaptor molecule 1)
- C1QB (complement C1q B chain)
- FAM78A (family with sequence similarity 78 member A)
- LILRA3 (leukocyte immunoglobulin like receptor A3)
- CD33 (CD33 molecule)
- GIMAP4 (GTPase, IMAP family member 4)
- NFAM1 (NFAT activating protein with ITAM motif 1)
- FCGR1BP (Fc gamma receptor Ib, pseudogene)
- LRRC25 (leucine rich repeat containing 25)
- CD4 (CD4 molecule)
- RNASE6 (ribonuclease A family member 6)
- SLC11A1 (solute carrier family 11 member 1)
- LILRA1 (leukocyte immunoglobulin like receptor A1)
- LILRA6 (leukocyte immunoglobulin like receptor A6)
- GAL3ST4 (galactose-3-O-sulfotransferase 4)
- FPR1 (formyl peptide receptor 1)
- CD14 (CD14 molecule)
- GAB3 (GRB2 associated binding protein 3)
- RGS18 (regulator of G protein signaling 18)
- MYO1F (myosin IF)
- LPAR5 (lysophosphatidic acid receptor 5)
- SIGLEC24P (sialic acid binding Ig like lectin 24, pseudogene)
- SIGLEC1 (sialic acid binding Ig like lectin 1)
- DOK3 (docking protein 3)
- TMEM52B (transmembrane protein 52B)
- CX3CR1 (C-X3-C motif chemokine receptor 1)
- GPR65 (G protein-coupled receptor 65)
- APBB1IP (amyloid beta precursor protein binding family B member 1 interacting protein)
- IL10RA (interleukin 10 receptor subunit alpha)
- BTK (Bruton tyrosine kinase)
- NCKAP1L (NCK associated protein 1 like)
- NLRP3 (NLR family pyrin domain containing 3)
- MS4A14 (membrane spanning 4-domains A14)
- LAIR1 (leukocyte associated immunoglobulin like receptor 1)
- HAVCR2 (hepatitis A virus cellular receptor 2)
- CD53 (CD53 molecule)
- ABI3 (ABI family member 3)
- ALOX5AP (arachidonate 5-lipoxygenase activating protein)
- CD300C (CD300c molecule)
- CD163 (CD163 molecule)
- ITGB2 (integrin subunit beta 2)
- ITGAM (integrin subunit alpha M)
- CYTH4 (cytohesin 4)
- CD37 (CD37 molecule)
- FCGR2C (Fc gamma receptor IIc (gene/pseudogene))
